Hydrophylax bahuvistara: curated Gene Ontology annotations
Source: UniProt-GOA
Evidence codes: EXP inferred from experiment

extracellular region (cellular component, GO:0005576)
- P0DTB9 (Urumin): located in, EXP PMID:28423338
